Organism: Drosophila melanogaster
Source: Alliance of Genome Resources curated wild-type expression

Genes expressed here (1):
- Or85c (Odorant receptor 85c): (larval stage, in situ reporter) PMID:19502424

Structure: larval olfactory receptor neuron Or85c
Larval olfactory receptor neuron (ORN) that expresses Or85c and outputs to larval uniglomerular projection neuron 85c in glomerulus 85c.
Identifier: FBbt:00100438
Synonyms: larval odorant receptor neuron Or85c; larval olfactory sensory neuron Or85c; larval ORN Or85c; larval OSN Or85c; ORN (Or85c); OSN (Or85c)
Parent terms: is a olfactory receptor neuron of dorsal organ
